Organism: Homo sapiens
Source: Gene Ontology annotations
Aspect: biological process
Evidence codes: IDA direct assay; IEA electronic annotation

Genes annotated directly (4):
- SPHK2 (sphingosine kinase 2): involved in, IDA PMID:17635916
- MAP4K1 (mitogen-activated protein kinase kinase kinase kinase 1): involved in, IDA PMID:8824585
- ADAM15 (ADAM metallopeptidase domain 15): involved in, IDA (part of exosomal secretion) PMID:22505472
- DEFB104A (defensin beta 104A): involved in, IDA (occurs in epithelial cell of lung) PMID:11481241

Genes annotated directly: involved in, IEA (6):
- BTG2 (BTG anti-proliferation factor 2)
- CYBA (cytochrome b-245 alpha chain)
- FBP1 (fructose-bisphosphatase 1)
- FOS (Fos proto-oncogene, AP-1 transcription factor subunit)
- INHBB (inhibin subunit beta B)
- PRKD1 (protein kinase D1)

GO term: cellular response to phorbol 13-acetate 12-myristate
Any process that results in a change in state or activity of a cell (in terms of movement, secretion, enzyme production, gene expression, etc.) as a result of a phorbol 13-acetate 12-myristate stimulus.
Identifier: GO:1904628
Synonyms: cellular response to phorbol 12-tetradecanoate 13-acetate; cellular response to response to PMA; cellular response to tetradecanoylphorbol acetate; cellular response to TPA
Parent terms: is a cellular response to lipid; is a cellular response to alcohol; is a cellular response to ketone; is a response to phorbol 13-acetate 12-myristate
